positive regulation of t-circle formation
Gallus gallus, Gene Ontology annotations

Any process that activates or increases the frequency, rate or extent of t-circle formation.

Identifier: GO:1904431
Synonyms: positive regulation of telomeric circle formation; up regulation of t-circle formation; up regulation of telomeric circle formation; up-regulation of t-circle formation; up-regulation of telomeric circle formation; upregulation of t-circle formation
Parent terms: is a positive regulation of telomere maintenance; is a positive regulation of cellular component biogenesis; is a regulation of t-circle formation
Regulates: positively regulates t-circle formation
Aspect: biological process
Evidence codes: IEA electronic annotation

Genes annotated directly (1):
- SLX4 (SLX4 structure-specific endonuclease subunit homolog): involved in, IEA
